Streptozotocin Diabetes
Homo sapiens, DisGeNET, curated associations

UMLS: C0038433
Class: Experimental Model of Disease

Associated genes (108):
- TP53 (tumor protein p53): score 0.50; CTD; 1 papers
- ACOX1 (acyl-CoA oxidase 1): score 0.30; CTD; 1 papers
- ADRA1A (adrenoceptor alpha 1A): score 0.30; CTD; 1 papers
- ADRB3 (adrenoceptor beta 3): score 0.30; CTD; 1 papers
- AGT (angiotensinogen): score 0.30; CTD; 3 papers
- FAS (Fas cell surface death receptor): score 0.30; CTD; 1 papers
- STS (steroid sulfatase): score 0.30; CTD; 1 papers
- ATF3 (activating transcription factor 3): score 0.30; CTD; 1 papers
- ATP2A2 (ATPase sarcoplasmic/endoplasmic reticulum Ca2+ transporting 2): score 0.30; CTD; 1 papers
- ATP2A3 (ATPase sarcoplasmic/endoplasmic reticulum Ca2+ transporting 3): score 0.30; CTD; 1 papers
- BAX (BCL2 associated X, apoptosis regulator): score 0.30; CTD; 1 papers
- BCL2 (BCL2 apoptosis regulator): score 0.30; CTD; 2 papers
- BCL2L1 (BCL2 like 1): score 0.30; CTD; 1 papers
- BDKRB1 (bradykinin receptor B1): score 0.30; CTD; 1 papers
- CASP3 (caspase 3): score 0.30; CTD; 1 papers
- CAT (catalase): score 0.30; CTD; 3 papers
- CAV1 (caveolin 1): score 0.30; CTD; 1 papers
- CAV3 (caveolin 3): score 0.30; CTD; 1 papers
- CD68 (CD68 molecule): score 0.30; CTD; 1 papers
- CHRM2 (cholinergic receptor muscarinic 2): score 0.30; CTD; 1 papers
- CPT1A (carnitine palmitoyltransferase 1A): score 0.30; CTD; 1 papers
- CPT1B (carnitine palmitoyltransferase 1B): score 0.30; CTD; 1 papers
- CYBA (cytochrome b-245 alpha chain): score 0.30; CTD; 2 papers
- CYBB (cytochrome b-245 beta chain): score 0.30; CTD; 1 papers
- CYP1A1 (cytochrome P450 family 1 subfamily A member 1): score 0.30; CTD; 1 papers
- ACE (angiotensin I converting enzyme): score 0.30; CTD; 1 papers
- NQO1 (NAD(P)H quinone dehydrogenase 1): score 0.30; CTD; 1 papers
- EDN1 (endothelin 1): score 0.30; CTD; 2 papers
- ESRRA (estrogen related receptor alpha): score 0.30; CTD; 1 papers
- ACSL1 (acyl-CoA synthetase long chain family member 1): score 0.30; CTD; 1 papers
- FOXO3 (forkhead box O3): score 0.30; CTD; 2 papers
- GCK (glucokinase): score 0.30; CTD; 1 papers
- GPD2 (glycerol-3-phosphate dehydrogenase 2): score 0.30; CTD; 1 papers
- GPX1 (glutathione peroxidase 1): score 0.30; CTD; 1 papers
- GSR (glutathione-disulfide reductase): score 0.30; CTD; 1 papers
- HK1 (hexokinase 1): score 0.30; CTD; 1 papers
- HMOX1 (heme oxygenase 1): score 0.30; CTD; 4 papers
- HSD11B1 (hydroxysteroid 11-beta dehydrogenase 1): score 0.30; CTD; 1 papers
- IAPP (islet amyloid polypeptide): score 0.30; CTD; 1 papers
- ICAM1 (intercellular adhesion molecule 1): score 0.30; CTD; 3 papers
- ID1 (inhibitor of DNA binding 1): score 0.30; CTD; 1 papers
- IFNG (interferon gamma): score 0.30; CTD; 1 papers
- IGF1 (insulin like growth factor 1): score 0.30; CTD; 1 papers
- IL1B (interleukin 1 beta): score 0.30; CTD; 1 papers
- IL6 (interleukin 6): score 0.30; CTD; 1 papers
- INSR (insulin receptor): score 0.30; CTD; 2 papers
- PDX1 (pancreatic and duodenal homeobox 1): score 0.30; CTD; 1 papers
- IRS1 (insulin receptor substrate 1): score 0.30; CTD; 1 papers
- KCNJ11 (potassium inwardly rectifying channel subfamily J member 11): score 0.30; CTD; 1 papers
- LEP (leptin): score 0.30; CTD; 1 papers
- LEPR (leptin receptor): score 0.30; CTD; 9 papers
- MAP3K5 (mitogen-activated protein kinase kinase kinase 5): score 0.30; CTD; 1 papers
- MFGE8 (milk fat globule EGF and factor V/VIII domain containing): score 0.30; CTD; 1 papers
- MMP2 (matrix metallopeptidase 2): score 0.30; CTD; 1 papers
- MMP9 (matrix metallopeptidase 9): score 0.30; CTD; 2 papers
- MPO (myeloperoxidase): score 0.30; CTD; 1 papers
- MT-CO2 (mitochondrially encoded cytochrome c oxidase II): score 0.30; CTD; 1 papers
- MT-ND1 (mitochondrially encoded NADH dehydrogenase 1): score 0.30; CTD; 1 papers
- NEUROD1 (neuronal differentiation 1): score 0.30; CTD; 1 papers
- NKX6-1 (NK6 homeobox 1): score 0.30; CTD; 1 papers
- NOS2 (nitric oxide synthase 2): score 0.30; CTD; 2 papers
- NOS3 (nitric oxide synthase 3): score 0.30; CTD; 8 papers
- SERPINE1 (serpin family E member 1): score 0.30; CTD; 1 papers
- PAX6 (paired box 6): score 0.30; CTD; 1 papers
- PCK1 (phosphoenolpyruvate carboxykinase 1): score 0.30; CTD; 1 papers
- PCSK2 (proprotein convertase subtilisin/kexin type 2): score 0.30; CTD; 1 papers
- PDK4 (pyruvate dehydrogenase kinase 4): score 0.30; CTD; 1 papers
- PFKM (phosphofructokinase, muscle): score 0.30; CTD; 1 papers
- PKLR (pyruvate kinase L/R): score 0.30; CTD; 1 papers
- PPARA (peroxisome proliferator activated receptor alpha): score 0.30; CTD; 3 papers
- PPARG (peroxisome proliferator activated receptor gamma): score 0.30; CTD; 3 papers
- PRKCA (protein kinase C alpha): score 0.30; CTD; 1 papers
- PRKCD (protein kinase C delta): score 0.30; CTD; 1 papers
- PRKCE (protein kinase C epsilon): score 0.30; CTD; 1 papers
- PTGS2 (prostaglandin-endoperoxide synthase 2): score 0.30; CTD; 2 papers
- RELA (RELA proto-oncogene, NF-kB subunit): score 0.30; CTD; 1 papers
- REN (renin): score 0.30; CTD; 1 papers
- S100A6 (S100 calcium binding protein A6): score 0.30; CTD; 1 papers
- CCL20 (C-C motif chemokine ligand 20): score 0.30; CTD; 1 papers
- CX3CL1 (C-X3-C motif chemokine ligand 1): score 0.30; CTD; 1 papers
- SLC2A2 (solute carrier family 2 member 2): score 0.30; CTD; 1 papers
- SLC2A4 (solute carrier family 2 member 4): score 0.30; CTD; 4 papers
- SLC9A1 (solute carrier family 9 member A1): score 0.30; CTD; 1 papers
- SLC9A3 (solute carrier family 9 member A3): score 0.30; CTD; 1 papers
- SNAP25 (synaptosome associated protein 25): score 0.30; CTD; 1 papers
- SOD1 (superoxide dismutase 1): score 0.30; CTD; 1 papers
- SOD2 (superoxide dismutase 2): score 0.30; CTD; 2 papers
- SREBF1 (sterol regulatory element binding transcription factor 1): score 0.30; CTD; 2 papers
- TGFB1 (transforming growth factor beta 1): score 0.30; CTD; 2 papers
- TIMP1 (TIMP metallopeptidase inhibitor 1): score 0.30; CTD; 1 papers
- TIMP2 (TIMP metallopeptidase inhibitor 2): score 0.30; CTD; 1 papers
- TNF (tumor necrosis factor): score 0.30; CTD; 6 papers
- TNFRSF1A (TNF receptor superfamily member 1A): score 0.30; CTD; 1 papers
- UCP2 (uncoupling protein 2): score 0.30; CTD; 2 papers
- VEGFA (vascular endothelial growth factor A): score 0.30; CTD; 1 papers
- YWHAH (tyrosine 3-monooxygenase/tryptophan 5-monooxygenase activation protein eta): score 0.30; CTD; 1 papers
- AOC3 (amine oxidase copper containing 3): score 0.30; CTD; 1 papers
- IRS2 (insulin receptor substrate 2): score 0.30; CTD; 1 papers
- S1PR4 (sphingosine-1-phosphate receptor 4): score 0.30; CTD; 1 papers
- AIFM1 (apoptosis inducing factor mitochondria associated 1): score 0.30; CTD; 1 papers
- S1PR2 (sphingosine-1-phosphate receptor 2): score 0.30; CTD; 1 papers
- PPARGC1A (PPARG coactivator 1 alpha): score 0.30; CTD; 1 papers
- SIRT1 (sirtuin 1): score 0.30; CTD; 2 papers
- FGF21 (fibroblast growth factor 21): score 0.30; CTD; 1 papers
- S1PR5 (sphingosine-1-phosphate receptor 5): score 0.30; CTD; 1 papers
- GPAM (glycerol-3-phosphate acyltransferase, mitochondrial): score 0.30; CTD; 1 papers
- ACOT1 (acyl-CoA thioesterase 1): score 0.30; CTD; 1 papers
- NCF1 (neutrophil cytosolic factor 1): score 0.30; CTD; 2 papers
